Organism: Saccharomyces cerevisiae S288C
Source: Gene Ontology annotations
Aspect: biological process
Evidence codes: IBA biological aspect of ancestor; IDA direct assay; IGI genetic interaction; IMP mutant phenotype; RCA reviewed computational analysis

Genes annotated directly (3):
- SUC2 (beta-fructofuranosidase SUC2): involved in, IMP PMID:2834091; IDA PMID:363706; IDA PMID:3902817; IBA; 1 more
- MAL12 (alpha-glucosidase MAL12): involved in, IGI with MAL11 PMID:20471265; IBA
- MAL32 (alpha-glucosidase MAL32): involved in, IDA PMID:20471265; IBA

Genes annotated directly: involved in, IBA (5):
- IMA4 (oligo-1,6-glucosidase IMA4)
- IMA1 (oligo-1,6-glucosidase IMA1)
- IMA5 (oligo-1,6-glucosidase IMA5)
- IMA3 (oligo-1,6-glucosidase IMA3)
- IMA2 (oligo-1,6-glucosidase IMA2)

GO term: sucrose catabolic process
The chemical reactions and pathways resulting in the breakdown of sucrose, the disaccharide fructofuranosyl-glucopyranoside.
Identifier: GO:0005987
Synonyms: sucrose breakdown; sucrose catabolism; sucrose degradation
Parent terms: is a sucrose metabolic process; is a disaccharide catabolic process
